LYPLAL1 (Homo sapiens): relations recorded in curated interaction databases

LYPLAL1 interacts with AARS2 (BioGRID) [PMID 34079125]; AK1 (BioGRID) [PMID 31536960]; ALDH4A1 (BioGRID) [PMID 31536960, 35831314]; ANXA7 (BioGRID) [PMID 35831314]; BTF3 (BioGRID) [PMID 33644029]; C1QBP (BioGRID) [PMID 32877691]; CCDC90B (BioGRID) [PMID 32877691]; CCNF (BioGRID) [PMID 36114006]; CD300E (BioGRID) [PMID 33961781]; CDK7 (BioGRID) [PMID 36042349]; CFTR (IntAct) [PMID 36012204]; CLPP (BioGRID) [PMID 32628020]; COX8A (BioGRID) [PMID 34079125]; CS (BioGRID) [PMID 32877691, 34079125]; CT55 (IntAct/BioGRID) [PMID 32296183]; CTDSP1 (BioGRID) [PMID 33961781]; DSTN (BioGRID) [PMID 31536960]; ENG (IntAct/BioGRID) [PMID 31540324]; FABP3 (BioGRID) [PMID 31536960]; FAH (BioGRID) [PMID 35831314]; GATD3 (BioGRID) [PMID 32877691]; GFM1 (BioGRID) [PMID 32877691]; GOT2 (BioGRID) [PMID 35831314]; GRSF1 (BioGRID) [PMID 29395067]; HINT1 (BioGRID) [PMID 31536960].
LYPLAL1 interacts with HINT2 (BioGRID) [PMID 32877691]; HMGCL (BioGRID) [PMID 31536960]; HSPD1 (IntAct/BioGRID) [PMID 29568061]; IDH2 (BioGRID) [PMID 31536960]; INHBA (BioGRID) [PMID 31536960]; LONP1 (BioGRID) [PMID 32877691]; LRPPRC (BioGRID) [PMID 32877691]; LRRK2 (IntAct) [PMID 31046837]; MAP1LC3B (BioGRID) [PMID 33545068]; MB (BioGRID) [PMID 35831314]; MDH2 (BioGRID) [PMID 32877691]; MGST3 (IntAct) [PMID 29568061]; MRM1 (BioGRID) [PMID 29568061]; MSRB2 (BioGRID) [PMID 31536960]; MTIF2 (BioGRID) [PMID 32877691]; MTRES1 (BioGRID) [PMID 32877691]; NBR1 (BioGRID) [PMID 33545068]; NHLRC2 (BioGRID) [PMID 30397336]; NIT2 (BioGRID) [PMID 35831314]; NQO1 (BioGRID) [PMID 35831314]; PDHA1 (BioGRID) [PMID 34079125]; PDK1 (IntAct/BioGRID) [PMID 29568061]; PEBP1 (BioGRID) [PMID 35831314]; PLEKHA4 (BioGRID) [PMID 31091453]; PMPCB (BioGRID) [PMID 32877691].
LYPLAL1 interacts with PRKN (BioGRID) [PMID 35256949]; PRTN3 (BioGRID) [PMID 33961781]; PTRHD1 (BioGRID) [PMID 31536960]; RAMP3 (BioGRID) [PMID 33961781]; SCLT1 (IntAct/BioGRID) [PMID 26638075]; SEC14L2 (BioGRID) [PMID 35831314]; SELENBP1 (BioGRID) [PMID 35831314]; SH3BGRL (BioGRID) [PMID 31536960]; SH3BGRL3 (BioGRID) [PMID 31536960]; SSBP1 (BioGRID) [PMID 32877691]; SUMF2 (BioGRID) [PMID 31536960]; TAX1BP1 (BioGRID) [PMID 33545068]; TBRG4 (BioGRID) [PMID 32877691]; TRAP1 (BioGRID) [PMID 34079125]; TRIM28 (BioGRID) [PMID 29955894]; TRIM67 (BioGRID) [PMID 36215168]; TRMT61B (IntAct/BioGRID) [PMID 29568061]; TSFM (BioGRID) [PMID 32877691]; TST (BioGRID) [PMID 31536960, 35831314].